# mouth disease

Organism: Homo sapiens
Source: Harmonizome dataset GWASdb SNP-Disease Associations
Set type: disease
Association: gene-disease associations by manual GWAS curation
Measurement: genetic association by data aggregation from genome-wide association and other genetic association studies

A gastrointestinal system disease that is located_in the mouth. (Human Disease Ontology, DOID_403)

Genes (210):
SND1, GRIK2, PPP4R1L, ETV6, PTPRJ, ANKRD17, NFIB, ACOXL, GSDME, LNX1, PPIH, TRAM2, ZNF395, JAG1, CCDC3, KDM1A, DCC, HTR4, WWOX, SIM1, MGAT5B, NELL1, NFATC2, SYK, FHIT,
SASH1, SNTB1, CNTNAP2, PREX2, GALNT5, MMP2, ADK, SOX5, OPCML, RPS6KA2, SAMD4A, TAF3, ATRNL1, AQR, GALNT13, FGF14, CNTN4, ZBTB46, POLE, STRN4, TPTE2, CACNA1S, EIF3L, BMP4, ITSN1,
HS6ST3, UBE2E2, SLC36A4, IRAK3, USP47, BCR, LOC643406, SORCS3, PCSK5, COL25A1, RASGRP3, GRIK4, GPC5, ASIC2, CAMK4, PTPRG, TCF7L2, CRYL1, FTO, NPAS3, RPTOR, IGF2BP1, DOCK1, TSPEAR, TEX14,
MSRB3, RNF43, HSF5, DLGAP1, EDA, HMGA2, RBFOX1, CACNB2, OPN1SW, GLT6D1, LYZL2, RAD51B, C14orf93, DLEU7, LOC338667, ABCG2, SKA2, PIP5K1B, GABRP, CDKN3, ADAMTS3, TTLL12, ATXN7L1, EDAR, SCUBE1,
ADGRE1, NKAIN2, PROM1, MPPED2, TENM2, BIRC5, AAMP, SIDT1, BOC, ABCB5, THSD4, NT5DC1, IGF2R, PLPPR5, TIMP2, WDR73, OTOF, FBXO38, LBP, CES4A, ROBO2, PCDH9, ACTN2, RTEL1, UHRF2,
EXOC2, ELF4, CSMD1, FRMD4A, DYM, GRID1, TBC1D1, ST20, CTNNA3, ROCK1P1, IL17D, ACTN1, ERC2, CAMTA1, MAP3K7CL, SCN2A, ZNF579, CHST9, TGIF1, ETNK2, KCNJ16, LRP1B, ERGIC1, PSMA8, SLC25A10,
CCDC13, HYCC1, KDM4B, NLGN1, LOC100132731, NPAP1, SCN9A, NKAIN3, GRIK1, PVALB, MYO16, ABCA1, PPM1E, RAD51C, MTMR4, THSD7B, APBB2, KCNH1, GPN1, IQSEC1, FOXA1, ITGA8, HLA-DOA, HS6ST2, PTPRT,
SMURF2, CDH13, FAM135B, STARD8, GRIN2B, MAP3K9, ERBB2, LUZP2, AK9, OFCC1, TMC3, SMTNL2, PLLP, DTX3L, APOLD1, THBS4, ZBTB24, SAMSN1, HDAC4, TBC1D10C, MVB12B, TRIM37, DPYD, P2RX4, FAM162A,
TEAD1, MYO5B, CYP2J2, SLC25A32, GPR39, NEDD9, PLS1, RAB3C, WWC3, EML1

Link: http://jjwanglab.org/gwasdb/gwasdb2/gwasdb2/go_trait/DOID:403
